# A1207

Organism: Homo sapiens
Source: Harmonizome dataset CCLE Cell Line Gene Expression Profiles
Set type: cell line
Association: gene-cell line associations by differential expression of gene across cell lines
Measurement: gene expression by microarray

High expression (242):
TNFSF4, MPP4, FDPS, HYI, HOXB4, CLDN11, CDH4, AEN, ATP8B1, ZCCHC13, MARCHF4, TGM2, NF2, PRM2, ANXA2P1, ANXA2P2, XIRP2, WNK4, MYCT1, CALM2, PODXL, LMNB2, TPST1, ABL2, PES1,
TXNRD2, FLNC, CCKAR, BAHD1, SLC4A3, MESD, JPH2, DAP, NIBAN2, SPATC1, ANKRD18A, QSOX1, DPP9, ADAMTS16, OR51I1, GHRHR, ACTR1B, FAM99B, SCN5A, DLG1, APLN, CCBE1, MICOS13, HOXB-AS3, GNB5,
UNC45A, UROC1, FBXL19-AS1, SUN5, TEX44, NKX2-3, FASN, COL18A1-AS1, CSH2, HSF2BP, OXSR1, PLCZ1, FRMD5, EBP, LRRC45, MAMDC2, SYCN, SCRN1, UACA, MYH16, LIF, OR2S2, POLR2L, HHAT, DKFZp434L192,
SH2D5, NTMT1, DNLZ, FAHD2A, PSMC3, SEC14L1, TMEM53, SLX9, COMMD4, TWF2, SLC6A18, TRIML2, MAP7D1, B3GALT2, LOC100126784, GJC1, CTDNEP1, SMG6, RAD21L1, ESM1, PSMD2, LRRC17, FGF14-IT1, BRI3, TMEM200A,
TRAV21, LRRC2, NDUFAF8, ERBIN, TSSK1B, LOC100130452, OR1F2P, SEMA7A, SAAL1, NTM, PRC1, MT4, SPR, ADAMTS6, TMED1, SCN9A, CNN3, LOC100130938, ASAP1-IT1, GOLGA4, COL20A1, PDE1C, C19orf81, IGHV3-9, ANKRD1,
TRMO, ASAP1, LACTB, MRPS11, SHH, LOC646268, WTIP, TSPAN17, LINC00687, SNF8, HOXB2, CCDC137, MAP1LC3C, PANX2, ROBO4, LASP1, SSNA1, NXNL2, DCBLD2, SDHAF2, AASS, PDIA3, PINK1, PRR11, FGF6,
UQCR10, CCDC93, CHCHD2, ANKRD28, IL1RAPL1, VGLL2, TCEAL7, LOC100505878, C10orf53, CC2D1B, IRGC, TMEM109, ZBTB12, BRK1, PCDHA10, KCNIP3, CCDC9B, PIGY, NXNL1, ZMAT5, USP12, ARHGAP10, TRAPPC5, NEUROG1, NKPD1,
REX1BD, FILIP1L, SHROOM2, RTEL1-TNFRSF6B, SPHK1, GRIK1, OR7A17, MB21D2, LYZL4, TUBA1B, MRPL27, SEM1, SCAP, DENND2A, PLIN3, RPL23, KPNB1, SLC13A4, ELP5, LACRT, PHPT1, PFDN1, SRRM3, ACIN1, TMPRSS5,
PSMA7, CPA4, DTD1, STARD13, POLG, BPIFA3, INSL5, ITPRID2, NPLOC4, UQCC5, KRT36, DRP2, SDK1, PLA2G2E, FAM170A, TRBV25-1, LCE1B, SDC1, CASKIN2, MATN4, XYLT2, APC2, FLNB, PTPN1, ACTG1,
OMP, GPSM1, SH3BP4, LOC100505635, MRPL46, AMIGO3, SDF2, PRKAG2, CDK9, VMA12, AOX1, HRAS, CIITA, UTP20, NCAM1, GALNTL5, TMEM171

Low expression (390):
OPALIN CDH17 GRM6 CDSN SLC14A2 SLC17A4 CERS3 SNORA71B ZNF718 GPR153 WDR25 SMCO3 PLCXD3 KLHDC3 GGTA1P ADORA3 TMEM176B MYCL VPS52 PHYHIPL GDPD2 SLC6A14 LOC400655 GAB3 NIM1K
SULT1A1 PMCHL1 OR1D2 BBOF1 VIPAS39 ENTPD5 CLEC1A LOC729173 ZNF19 BTBD16 ATAT1 PRCD INHBC MEDAG SPAM1 TYRP1 TRIM69 XIST CAGE1 BCL7A ARNT ST18 CSPG5 NAV2-AS4 TEX26
CNOT1 RD3 VPS33A CIDEB ADH1B KRABD2 UQCC6 MROH2A ADGRG7 GJA10 DCN VPS45 PTGR2 TRAV40 FLJ39080 SERPINB5 NXPE4 NSG2 TSBP1 KCNK17 PLEK PHYKPL OR1I1 LINC00208 RNF122
CLIC6 LINC00330 GTPBP2 EBAG9 LOC388882 KCNMB2 SDHAF1 PLA2G3 SPATA2L ADAP2 LOC100505853 MTNR1A USP5 ADPRH PRMT5-AS1 LOC100129098 C5orf63 LOC100130357 PRDM10-DT SPATA8 BSN-DT CXorf58 PATL2 OR10A5 WDR64
LINC00052 CNTNAP5 TIGD1 CBLN3 SNRNP35 SLC18A1 TMEM52B PPP1R11 SLC35D4 MAK ZNF547 ZNF665 BCL2L14 ATP8B4 RPRD2 LMTK1 CYSLTR2 LRRC72 FARSB TRAV39 GABRP AADACL2 QRSL1 LOC100507461 SF3B4
TET1 HSPB6 GLB1L LRRC52 INTS8 BTLA OR5K1 ITGAD PEX2 NLRP2 STPG2 LOC100505918 PPP4R3B TAAR2 ZSCAN12P1 METTL21EP ZNF572 GPR183 DSCAM-AS1 PIH1D2 SLCO1C1 CCR2 PPP1R36 ANKRD13C-DT CDK8
LGR6 FAM167A-AS1 CNFN ZSCAN31 KIR2DS4 FEM1B TAF11 SLC26A3 CACNA2D4 VAC14 B3GALT1 CFAP418 ST7L CCDC17 DDX17 GKN2 SPRR4 EPHX1 AP2A1 UPK1B LMBRD1 LOC400620 SCARB1 TTC16 SLAMF6
HINT3 LGALS4 CYP7B1 GTF3C4 UBR2 ARL5B PTER STK38 LOC401068 IFNL2 AQP9 UPK1A DDIT4 ALDH6A1 CRYAB TAF2 BSN MTO1 LINC00475 FIZ1 KRTAP4-12 LOC100507250 ENO1-AS1 CNTD1 UGT2B15
PIGZ SLC4A1 LINC00051 ZSWIM5 MIR205 CYLC2 IL12B CYP2C9 PI15 IGKV1D-8 SYT4 RANBP9 TAS2R39 PCDH8 TEX41 FGF14 BPIFA4P CENPT LNP1 ZNF33B IQCF3 RBL2 NOL4 C1orf56 KRT38
KRTAP3-1 FAM241A SCARNA2 CR2 SLC5A7 CD160 LOC100507477 HNF1B KRT24 LOC100505797 ZFP2 SLC3A1 LINC00102 KCNIP2 STRN4 PRKAB2 ZNF641 MEIG1 PNRC1 RNF39 GRM3 PWRN2 NFKBIA DCAF12 FGFBP3
TMEM31 AZIN1 GABRG3 TDRD1 EMILIN3 CA8 PLK1 MAZ APBB1IP CIMIP6 ATE1 UBALD1 A2ML1 CSN3 STAT4 GUCY1A1 SBSPON ITIH2 MORC2-AS1 GLYAT CALB1 GPR19 VAMP8 ABRAXAS2 CNR2
PPP1R1B CD1B FKBP2 MOGAT1 ZRANB2 RFX3 GALC CDYL GGPS1 KCNJ13 PRKN GATAD2B OR5AK4P WDR93 LRRC39 SCARA5 EIF2B1 TPRG1 MYBL2 BEAN1 LAX1 CX3CR1 ISG20L2 SNHG6 ADGRG4
VHL NCOA2 CD3E KCTD13 BCL9 MNX1 FMO4 HHLA2 LINC01618 RAD21-AS1 RASD1 DPPA2 DNAL1 DOK5 FSCN3 LOC100507564 SBNO2 STAG3 LIPJ ATP8A1 GARNL3 BRAF GAL3ST1 KCNK10 KLB
CUTC SPACA1 SPICE1 LOC284294 RBMXL1 KLHDC1 TMC8 SLC6A16 LOC100287576 LRFN5 STEAP4 ZFAT MTHFR H2AC15 GLOD5 ADH1A COLEC10 CH25H ARRB2 EFHD1 TERF2 RNF17 SPINK5 PRKCSH THTPA
HDIP1 C11orf42 RPAP2 EXOSC10 MAP3K7 CBX3P2 GRM7 NYNRIN CDH8 PARS2 PLA2G6 VEGFA JUNB GPR171 FRMD6-AS1 EMID1 ZNF2 METTL8 DNAJC28 LOC100271832 TM4SF4 RLF EFHC2 VTA1 DIO1
CCN4 IST1 RARG LINC00189 MCMDC2 LMAN1 CARNS1 HAS3 DNHD1 NIPAL2 FAM124B LRRC23 LOC100506122 REPS1 PHACTR3
